Organism: Homo sapiens
Source: Enrichr library Rare Diseases AutoRIF ARCHS4 Predictions
Set type: genes associated with a disease
Resource: https://amp.pharm.mssm.edu/geneshot/

Genes (200):
ABL1, ADAMTS7, ADGRL2, AFAP1, AFF4, AJUBA, AMOTL1, AMOTL2, AP2B1, AP3D1, APP, ARHGAP35, B4GALNT4, B4GALT2, BCAR1, BCL9, CACHD1, CALU, CAMSAP2, CAPRIN1, CARM1, CASK, CBX1, CD276, CDC42BPB,
CDH11, CDH2, CDK16, CDK2AP1, CEP170B, CHD4, CHST3, CKAP4, CKAP5, CLIC4, CNOT12, COL16A1, COL4A5, COL5A1, COL5A2, CSNK1E, CSNK2A1, CTBP2, CTNNA1, CTNND1, DAB2IP, DAG1, DBN1, DLG5, DOCK1,
DVL3, EFNB2, EIF3A, EIF4G1, ENAH, EPHB4, EXOC6B, EXT1, FAM168B, FBXL19, FERMT2, FGD1, FGFR1, FKBP10, FKBP9, FRMD6, FSCN1, FSTL1, FUBP3, FZD2, FZD7, GAS1, GNB1, GPC1, GPR107,
GPX8, GTF2IP4, GTF3C1, HDLBP, HMGA2, HNRNPA0, HS6ST1, ICMT, IGF2BP1, IGSF3, ILF3, IPO5, IPO7, IRS1, ITGB5, KCTD15, KDM1A, KHDRBS1, KHSRP, KIRREL1, KPNB1, LAMB1, LAMB2, LAMC1, LARP1,
LLGL1, LMNB2, LRIG3, LRRC8A, LRRN1, LZTS2, MAP4, MARCKSL1, MEGF8, MEX3D, MICALL1, MPZL1, MRC2, MYH10, MYO1B, NACC1, NAV2, NCKAP1, NDST1, NECTIN1, NEO1, NFATC4, NFE2L1, NLGN2, NONO,
NOTCH3, NT5DC2, NXN, PFN2, PHF13, PLS3, PLXNA1, PRKCI, PRRC2B, PTGFRN, PTK7, PTMS, PTPN11, PTPN13, PTPN21, PTPRG, PTPRK, PTPRS, PXDN, RAB11FIP5, RAD23B, RAI14, RBFOX2, RCN1, RCOR2,
ROBO1, RTL6, RYK, SASH1, SCAF1, SCRN1, SELENON, SEPTIN10, SEPTIN11, SEPTIN2, SERPINH1, SH3BP4, SH3PXD2B, SLC16A1, SMARCA1, SMARCA4, SMARCC1, SMO, SPIN1, SPINDOC, SSRP1, STRN4, TEAD1, TEAD2, TEAD3,
TENM3, TIMP2, TJP1, TM9SF3, TMEM184B, TMEM63B, TPM4, TRIM28, TTYH3, TUBB, UBA1, UBFD1, UBTD2, UNC5B, USP22, VANGL2, VAV2, WWC2, YAP1, YES1, YWHAE, ZC3H7B, ZCCHC14, ZFYVE9, ZNF664

Set: Split hand foot malformation
